Set: Gamma carboxylation, hypusine formation and arylsulfatase activation
Species: Homo sapiens
Database: Harmonizome dataset Reactome Pathways 2014
Link: http://www.reactome.org/PathwayBrowser/#/R-HSA-163841
Set type: pathway

Genes (36):
ARSA, ARSB, ARSD, ARSF, ARSG, ARSH, ARSI, ARSJ, ARSK, ARSL, DHPS, DNAJC24, DOHH, DPH1, DPH2, DPH3, DPH5, DPH6, DPH7, EEF2, EIF5A, EIF5A2, F10, F2, F7,
F9, FURIN, GAS6, GGCX, PROC, PROS1, PROZ, STS, SUMF1, SUMF2, VKORC1
